NCI-H292
Homo sapiens, Harmonizome dataset Klijn et al., Nat. Biotechnol., 2015 Cell Line Gene CNV Profiles

Mucoepidermoid human lung carcinoma cell line; established from a black female 32 years old; Morphology: epithelial. (BRENDA Tissue and Enzyme Source Ontology, BTO_0002418)

Set type: cell line
Association: gene-cell line associations by copy number variation of gene across cell lines
Measurement: copy number variation by microarray

High copy number (1635):
MUC5B, TOLLIP, MUC6, TOLLIP-DT, AP2A2, TSPAN4, POLR2L, CHID1, LOC100131262, CD151, CRACR2B, CBFA2T3, LOC100129697, MOB2, CDHR5, IRF7, PHRF1, SCT, TSPAN18, UQCC3, UBXN1, C11ORF48, GANAB, INTS5, CSKMT,
SNORA57, BRSK2, RPLP2, SNORA52, PNPLA2, LOC100506518, LOC171391, CEND1, PIDD1, SLC25A22, GATD1, SCGB1C1, LOC653486, RIC8A, CIMAP1A, LOC100134822, LINC01001, BET1L, SIRT3, PABPN1L, ZNF778, SAXO4, TP53I11, SDHAF2, ACSF3,
MUC2, KRTAP5-5, KRTAP5-4, CTSD, IFITM10, B3GAT3, ROM1, MTA2, EML3, MIR210, LOC143666, MIR210HG, TUT1, RASSF7, LOC400553, BANP, TSPAN32, KRTAP5-1, DUSP8, MYOD1, KRTAP5-AS1, CD81, TSSC4, ASCL2, TRPM5,
C11orf21, CD5, DEAF1, FAM99A, GALNS, LRRC10B, MIR4488, VPS37C, TRAPPC2L, LINC00304, LOC400558, DRD4, KCNQ1, TALDO1, APRT, EPS8L2, TMEM80, CDT1, VWCE, PGA3, PGA4, SLC22A31, CDH15, PGA5, ZNF469,
DDB1, KRTAP5-3, KRTAP5-2, DCHS1, TMEM138, CPSF7, TMEM216, PTDSS2, CYB561A3, TKFC, RNH1, SIGIRR, SNORD68, RPL13, ANO9, MS4A15, SPG7, HRAS, AHNAK, IL17C, CYBA, EEF1G, MVD, TUB, LMNTD2,
LOC692247, KRTAP5-6, PIEZO1, KCNC1, GLRX3, TPP1, SLC15A3, SLC67A1, CTAGE7P, SERGEF, PHLDA2, NAP1L4, ZC3H18, MS4A10, SLC67A1-AS, SNORA54, CPNE7, CDKN1C, MIR5189, KCNQ1DN, PSMD13, PKP3, B4GALNT4, TMEM109, SNAI3-AS1,
LOC100129215, NLRP6, LOC100505870, CARS1, CTU2, PGGHG, RIC3, MIR4722, HNRNPUL2-BSCL2, BSCL2, LRRN4CL, GNG3, TTC9C, HNRNPUL2, TMEM132A, LRRC56, TCN1, SNAI3, LSP1, SYT7, ZFPM1, SNORA3A, RPL27A, SNORA3B, RNF166,
FAM99B, LOC100505570, H19, MIR675, MRPL23-AS1, MRPL23, TRPT1, FERMT3, NUDT22, VEGFB, DNAJC4, FKBP2, PLCB3, PPP1R14B, TMEM223, TMEM179B, NXF1, TNNT3, RPLP0P2, TAF6L, STIP1, OTOG, SYT8, TIMM10B, ARFIP2,
LOC100289580, FBXO31, KLHDC4, BAD, ANO5, OSBPL5, CHRNA10, CD6, KCNQ1OT1, EIF3F, MS4A18, MRPL16, STX3, OR10V2P, CBLIF, LOC339059, NLRP10, TRMT112, KCNK4, CATSPERZ, PRDX5, ESRRA, GPR137, NAV2, OOSP2,
CCDC88B, LINC00311, PRPF19, LOC441601, LOC100126784, TRIM3, MIR5093, LOC727710, TNNI2, USH1C, DPEP1, ZNF276, CHMP1A, VPS9D1-AS1, VPS9D1, ILK, TAF10, SPATA33, IGF2, ZBTB3, POLR2G, ZP1, CDK10, SPATA2L, IFITM3,
IFITM1, IFITM2, IFITM5, RRP8, RPS6KA4, NRXN2, LOC221122, MS4A8, ART1, STX5, LOC283194, MIR4486, TRIM78P, DENND5A, MPEG1, DTX4, CCKBR, CNGA4, C11orf42, FHIP1B, OR51S1, MRPL17, MIR483, MRGPRX2, ZDHHC13,
IGF2-AS, PRDM11, LOC399886, TRIM6, HPX, MIR5691, RAB3IL1, MIR4686, MAP1LC3B, TH, INS-IGF2, INS, TPH1, TRIM6-TRIM34, ZCCHC14, FADS3, NELL1, TRIM34, TRIM66, OR52W1, APBB1, TRPC2, ART5, CCDC86, PTGDR2,
LINC00301, KRT8P41, MRGPRX4, TRIM5, SCUBE2, MRGPRX3, SAA3P, SAAL1, MIR4298, PTPN5, DBX1, CDC42BPG, MACROD1, SOX6, RNF141, PPFIBP2, HPS5, RASGRP2, LYVE1, GTF2H1, MIR3159, IRAG1, OR52B2, OR51G2, AMPD3,
IRAG1-AS1, TRIM22, OR4D9, CD82, OR51A7, PYGM, SCGB1A1, OR51F2, FAM111B, FAM111A, JPH3, DENND2B, OR51T1, NAV2-AS5, TCF25, MIR4694, MTRNR2L8, MIR4485, NAV2-AS4, SPIRE2, FANCA, UEVLD, ABCC8, SMPD1, LMO1,
GLYATL1, OR51F1, DNHD1, MRGPRG, MRGPRG-AS1, IGSF22, LOC100287413, TSG101, LDHA, RCOR2, MARK2, CYB5R2, LDHAL6A, SAA2, CSRP3, E2F8, EHD1, ASCL3, TMEM9B, NRIP3, LDHC, SAA2-SAA4, OR10V1, ADM, PATL1,
OSBP, SAA1, MIR3162, OR7E12P, TSSC2, MS4A4A, C11orf16, AKIP1, NDUFS3, FAM180B, C1QTNF4, FLRT1, MTCH2, KBTBD4, PTPMT1, OR51G1, OR10A3, ZNF195, RNU6-45P, COX8A, OTUB1, NAA40, OR51I1, MS4A3, OR4C13,
OR4C12, OR10A2, OR10A5, OR10A6, OR10A4, OR6A2, OR2AG1, C16orf95, GAS2, LOC283299, CHST1, OR52B6, PLEKHA7, ASRGL1, MS4A6A, SAA4, OR2AG2, SPTY2D1, LOC494141, MEN1, SCGB1D4, DAGLA, MS4A4E, OR56B1, SART1,
INSC, SNORD97, EIF4G2, FOXC2, MTHFSD, FLJ30679, TMEM41B, FADS2, OR52R1, SF1, KIAA0513, MISFA, TSGA10IP, TMEM86A, OR2D2, CTR9, MAP4K2, CLMB, STK33, NCR3LG1, LUZP2, MIR1910, KCNJ11, NUP98, OR52H1,
GSE1, SSRP1, FANCF, CNOT12, EIF1AD, OR10Q1, OR10W1, LOC440040, MYRF, LINC01082, TMEM258, FEN1, FADS1, MIR611, MIR1908, SLC22A12, RNU2-1, WDR74, RNU2-2, MS4A13, MS4A12, FOXL1, CSNK2A3, MC1R, OR4D10,
OR4D11, GVINP1, OR51Q1, OR9I1, OR6Q1, ZBED5-AS1, IPO7, CRY2, ZBED5, SNORA23, NLRP14, CA5A, TUBB3, EMC8, COX4I1, ZNF214, RBMXL2, DEF8, MS4A6E, CENPBD1P, DBNDD1, AFG3L1P, MS4A2, BEST1, ZFP91-CNTF,
SLC17A6, ZFP91, LPXN, OR56B4, ALX4, GINS2, UBQLNL, SLC22A6, UBQLN3, OLFML1, SCGB1D1, OR5E1P, OR52D1, OR5P3, OR51I2, GLYATL2, OR1S1, OR1S2, OR9Q2, OR9Q1, ZDHHC7, ELP4, GLYAT, MRGPRE, FENDRR,
OR4D6, LARGE2, PEX16, C11orf68, DRAP1, FREY1, SYT9, SPINDOC, ZNF215, OR2D3, OR51A2, OR51A4, SCGB2A1, SCGB1D2, SCGB2A2, SBF2, CST6, BANF1, CATSPER1, APLNR, PAX6, C11orf58, SNHG1, SNORD30, SNORD31,
SLC3A2, SNORD22, SNORD25, SNORD27, SNORD26, SNORD29, SNORD28, FTH1, LOC399900, IMMP1L, CRISPLD2, MIR1237, MAPK8IP1, LOC100508408, RPS13, SNORD14A, SNORD14B, PIK3C2A, OR7E14P, MIR302E, SLC7A5, OR51V1, SLC35C1, MS4A1, LGALS12,
HBB, USP10, OR4A15, OVCH2, PLAAT4, LOC100653200, INCENP, CELF1, HBBP1, HBD, HBG1, RAPSN, HBG2, DNAJC24, LINC00917, SYT13, CAVIN3, MYRF-AS1, LOC646813, ATG2A, LOC100129473, CHRM1, SVIP, TMX2-CTNND1, SELENOH,
BTBD18, CTNND1, FOXF1, LOC100507384, TMX2, CIBAR2, OR4A16, MS4A5, P2RX3, SLC22A11, LOC644656, ZNF143, RHOG, PGAP2, SLC6A5, NUCB2, LRP4-AS1, SLC22A8, OR5B2, RTN3, DRC4, GALNT18, LRP4, STIM1, PACSIN3,
ARFGAP2, OR5B21, PHF21A, OR5P2, CKAP5, OR5B12, AGBL2, OR5B17, ZDHHC5, MED19, SWAP70, OR4S1, C11orf40, CNTF, GAS8-AS1, MMP26, DCDC1, LRRC55, WFDC1, SLC22A10, ZFTA, PRDM7, MS4A7, MS4A14, MIR4687,
DNAAF1, YPEL4, F2, CLP1, HBE1, LRRC4C, FNBP4, MEAK7, PLAAT3, MIR192, MIR194-2, OR51M1, CMIP, SNORD67, MIR5582, SLC39A13, CCDC179, CSTPP1, NUP160, PLAAT2, PSMC3, GPHA2, PPP2R5B, OR51B4, OR52N5,
OR52N4, SLC43A3, SLC43A1, OR5AK4P, LOC440028, SPI1, LOC100507521, MIR4487, LINC02716, LOC100506258, LOC100132055, DGKZ, MIR4688, MDK, OR5M8, CHRM4, OR5M9, OR5M3, OR5M11, RTN4RL2, PRG3, OR8U3, OR52L1, SBF2-AS1, GAL3ST3,
SLC22A25, ATP2C2, OR4C15, OR5A2, OR5AN1, OR4C45, OR4C3, OR5B3, OR52N1, DDB2, KLHL36, MADD, AMBRA1, MAF, NR1H3, ACP2, IRF8, ZNF408, TRIM51HP, TEAD1, SLC22A24, PRMT3, TRIM68, OR51B6, OR52I2,
OR52I1, PLAAT5, OR4A47, OR51L1, OR51B5, OR52A1, OR52A5, COPB1, PSMA1, SMTNL1, LOC146513, HSD17B2, MYBPC3, EXT2, RRAS2, PAX6-AS1, URAHP, UBE2L6, MIR130A, TAF1C, OR5M1, OR51B2, COTL1, OR5M10, LOC400548,
OR52E2, OR52J3, OR5A1, OR4C46, CALCA, ATL3, SNX15, ARL2-SNX15, SAC3D1, NAALADL1, PRG2, CALCB, HTATIP2, SPON1, RRM1, CDH13, OR52B4, CREB3L1, OR5AR1, OR52N2, OR5AK2, MIR4299, OR5AP2, OR4B1, MPHOSPH6,
HSDL1, PARVA, B3GAT1, OR4C16, TRIM48, OR4X1, OR4X2, GLB1L2, MLYCD, SDR42E1, ARHGAP1, TIMM10, LOC729313, WEE1, OR8K3, PTPRJ, KCNG4, OR8J1, OR8U9, OR8U8, OR8U1, OR8K1, OR4A5, ALKBH3, SEC14L1P1,
MBTPS1, ACCS, OR8H1, CDCA5, VPS51, TM7SF2, ZNHIT2, FAU, FSHB, ARL14EP, ZFPL1, MRPL49, CATSPERH, ALKBH3-AS1, SLC22A9, HSD17B12, MAJIN, ARL2, BATF2, OR56A1, SERPING1, BMAL1, FOLH1, CYP2R1, TRIM21,
OR52E6, OR9G1, OR9G9, RPL28, MIR3161, PDE3B, OR52M1, ADAD2, OR52K1, MICAL2, SLC1A3, TMEM238, ATG13, HARBI1, OR5D13, MIR3182, HSPBP1, TMEM150B, BRSK1, PPP6R1, OR5T3, OR5T2, PPP1R12C, OR56A5, DPAGT1,
C2CD2L, HINFP, OR5T1, VPS11, H2AX, MIR4697, IGSF9B, OR56A3, HMBS, API5, FIZ1, ZNF524, MIR3160-1, MIR3160-2, TTC17, TMEM190, OR52K2, ABCG4, METTL15, MPPED2, OR51E1, FAR1, OR51D1, SYVN1, ZNF865,
ZNF784, CCDC106, ZNF581, ZNF580, U2AF2, KCNA4, HYOU1, BTBD10, SLC22A20P, OR51E2, FOXRED1, OR5D14, OR9G4, LOC100506082, LOC100507205, KMT5C, TNNI3, TNNT1, LOC100506675, OR5D18, OR5L1, OR5L2, OR5D16, LOC100652931, IL11,
COX6B2, GARIN5B, FOSL1, CTSW, OR5J2, OR8K5, OR8J3, OR8H3, POLA2, OR56A4, TRIM49B, HNRNPKP3, ZNF579, RPUSD4, TIRAP, ACCSL, NCAPD3, HSBP1, NLRX1, CAPN1, SLC37A4, PRKCG, JAM3, MYADM, FIBP,
SRPRA, WT1, PTH, CAPRIN1, PLCG2, OSGIN1, DCPS, DNAAF3, NECAB2, MIR129-2, VPS26B, MIR670HG, TRIM51, LOC100507561, TRIM51G, TMEM86B, SYT5, PTPRH, LOC100507006, TRIM64C, SLC38A8, LOC728975, SPDYC, CCDC85B, NHERF4,
OR5I1, OR5W2, SF3B2, RASSF10, OR5AS1, OR5F1, OR8I2, OR7E5P, OR10AG1, OR8H2, LINC00958, SIRAL1, NDUFA3, TFPT, RCN1, EPN1, EPS8L1, LINC00900, MIR3656, TRAPPC4, MUS81, EFEMP2, CFL1, RPS25, C11orf96,
CENATAC, TIGD3, DPF2, OR52E4, WT1-AS, CDC42EP2, THYN1, USP47, GSEC, PKNOX2, PRPF31, LINC00309, CNOT3, MIR670, ABTB2, NAT10, ACAD8, PACS1, GLB1L3, CACNG7, UBE2S, RPL23AP64, LENG8, LENG9, CDYL2,
KIAA1549L, CDC42EP5, LOC100130507, IFTAP, LENG1, LILRA2, PKD1L2, LILRA1, ZNF628, NAT14, TTYH1, LMO2, LOC100129617, RELA, SCYL1, SIPA1, MIR4489, MIR4690, PCNX3, FRMD8, OR4C6, CAT, SLC25A45, CD248, MALAT1,
RDH13, SPATA19, TMC4, LAIR2, KIF18A, B3GAT1-DT, DKK3, MON1B, ZNF331, DRC12, MIR610, C16orf46, NTM, LTBP3, ZNRD2-DT, LGR4, KIR3DX1, ST3GAL4, LOC100128239, ZNF417, GRIK4, ZNRD2, FAM89B, SSC5D, ZBTB45,
ANKK1, EHBP1L1, NLRP9, OSCAR, FBXO3, CD59, C11orf91, SYCE1L, ZNF814, UBE2M, MAP3K11, CHMP2A, NEAT1, TRIM28, BDNF, ELF5, TTTY5, RBMY2FP, GCSH, PCSK7, ISOC2, NLRP2, ZIM2, FAM90A27P, EIF3M,
LOC284379, VN1R2, VN1R4, BIRC8, DPRX, MIR612, CCDC34, MIR4720, LILRB1, ATMIN, MCAM, NLRP12, LOC100131691, ZNF587, RAG1, MIR3973, RAG2, KCNK7, KLC2, SHISA7, RAB1B, ZNF418, TSEN34, RIN1, NTM-AS1,
PEG3-AS1, SBK2, PEG3, DYNLRB2, FOXR1, SBK3, SNX32, KIRREL3, MZF1, DSCAML1, CENPBD2P, DRD2, MIR4301, ZNF677, ZNF586, TARM1, TAGLN, RNF26, PPP2R1A, WWOX, PRR5L, LILRB4, LOC100652768, SIDT2, LDLRAD3,
CNIH2, NLRP7, MIR372, MIR373, MIR371B, MIR371A, GP6, UPK2, FCAR, EHF, BDNF-AS, NCR1, RPS9, CBL, MIR1323, MIR498, MIR512-2, MIR512-1, TTTY6B, RBMY1F, RBMY1E, RBMY1D, PRY2, LOC100509646, ZNF616,
ZNF71, MBOAT7, SMIM17, NLRP4, ZNF347, ZNF256, YIF1A, MIMT1, ZNF665, VSTM1, OPCML, FIBIN, FKBP1AP1, ZNF552, ZNF587B, ADAMTS18, C19orf18, ZNF160, RFPL4A, CENPN, CCDC73, LOC729305, LIN7C, MIR519A1, MIR527,
MIR522, MIR516B1, MIR518A2, MIR521-1, MIR520H, MIR516A1, MIR517C, MIR1283-2, MIR518D, MIR519A2, MIR516A2, AP5B1, ZBTB16, TMEM151A, ZNF766, BCO1, ANO3, TRAF6, TTC12, ZNF415, CEP164, BRMS1, ZNF836, RNASEH2C, KAT5,
CACNG8, MUC15, SLC5A12, NLRP11, MIR643, C1QTNF5, MFRP, MIR935, CACNG6, CMC2, MIR520E, MIR520F, MIR519E, MIR515-1, MIR520A, MIR1283-1, MIR519C, MIR515-2, KIR2DL3, ZNF702P, HIPK3, B3GNT1, ZNF841, ZNF835, ZNF606,
RFPL4AL1, OVOL1, ZNF135, HTR3B, KIR2DL1, SLC29A2, MIR1343, PDHX, ZNF776, RNF214, GAN, BACE1-AS, TRIM44, BACE1, MIR4492, ZNF845, ZNF787, ZSCAN1, KIR2DL2, LILRP2, NLRP13, ZNF480, KIR2DS4, ERVV-2, CSTF3-DT,
MIR516B2, MIR520C, MIR521-2, MIR519D, MIR518A1, MIR526A2, MIR526A1, MIR524, MIR517A, MIR517B, MIR518C, MIR518E, MIR520G, MIR520D, USP28, MIR523, MIR525, MIR520B, MIR518B, MIR518F, MIR526B, MIR519B, QSER1, ZSCAN18, SLC27A5,
SLC37A2, ZNF610, ZNF880, ZNF528, ZW10, CLDN25, GALP, BBOX1, KIR3DL3, NLRP5, ZNF534, PAFAH1B2, LOC100128398, ZNF813, HEPACAM, USP2, TERF2IP, KARS1, ZNF444, ZNF808, ZNF432, KIR3DL2, TMPRSS5, VAT1L, APIP,
DEPDC7, ZSCAN5B, SLC1A2, MRGPRX1, FJX1, NCAM1, KIRREL3-AS2, ZNF525, BCL9L, LOC729173, ROBO4, ROBO3, HEPN1, TRIM29, TECTA, NUDT7, CNTNAP4, MIR3167, KIRREL3-AS3, ZNF671, ZNF154, CXCR5, PATE4, COMMD9, PAMR1,
NLRP8, TMEM218, CD44, FEZ1, ZNF324, ZNF446, ZNF324B, CADM1, NECTIN1, CSTF3, NCAM1-AS1, PATE2, ERVV-1, PATE1, PATE3, TBCEL, ZNF614, LINC02873, TCP11L1, CCDC87, ZNF578, HTR3A, NPAS4, CTSF, MGC39545,
LILRA4, LOC100505504, LAIR1, FXYD2, OR4S2, LILRB3, LINC00294, ZNF274, ZNF551, ZNF761, TPM3P9, SIK3, ZNF765, ZNF329, ADAMTS8, ZNF132, HYLS1, GRAMD1B, FXYD6-FXYD2, PUS3, PRRG4, C11orf71, RBM7, ZNF701, ACTN3,
DPP3, MIR4719, ZNF202, LOC100507144, ZNF544, MRPL11, CLEC3A, BBS1, PELI3, ZNF350, CCS, POU2F3, ZDHHC24, ZNF584, EI24, ZSCAN5A, SCN3B, STT3A, RBM14, RBM4, ACRV1, ZNF17, CHEK1, RBM14-RBM4, SENCR,
USP2-AS1, ZSCAN5DP, TMPRSS13, REXO2, FXYD6, NRGN, NNMT, VSIG2, ZNF542P, ESAM, MSANTD2, LOC100130428, LOC100507283, ARHGEF12, ZNF615, ZNF667-AS1, ZNF667, USP29, ZNF583, LOC100506634, NXPE1, OR4D5, ADAMTS15, OR6T1, OR8D4,
ZNF582, NXPE4, LILRA5, ZSCAN4, ZNF497, ZNF582-DT, OR6M1, OAF, SORL1, ZIM3, ZNF548, LILRA3, SPTBN2, RBM4B, ZNF471, LOC100128242, SIK3-IT1, ZNF816, LOC100506374, LILRB2, TLCD5, ZNF550, SIAE, ZNF211, ZNF470,
A1BG-AS1, LOC100507548, LOC100507431, ZNF134, ZNF530, APOA5, SNX19, LOC646862, MIR4754, RPS5, TMEM225, CCDC15, A1BG, ZNF837, ZNF549, ZSCAN22, TREH, THY1, SPA17, LOC338667, KBTBD3, DDX25, ZNF816-ZNF321P, ST14, ZNF888,
ZNF547, TRAPPC2B, AASDHPPT, NXPE2, APOC3, APOA1, APOA4, BUD13, FLI1, ZNF320, ZNF321P, TOP6BL, ZNF304, LOC649133, ZNF749, ZNF83, ZPR1, ZNF28, FYRD1, VWA5A, LILRB5, OR4P4, OR4C11, MIR4752, TEX12,
IL18, OR6X1, PHLDB1, PANX3, KCNJ5-AS1, KCNJ5, ZIK1, ZNF416, OR10S1, KIR3DL1, PC, GRIA4, ERVK3-1, ZFP28, SCN2B, SDHD, TIMM8B, ZNF611, OR8G1, CASP12, SYT12, ZNF137P, RHOD, RCE1, LRFN4,
BCO2, ETS1, VN1R1, POLD4, ZNF772, ZNF419, ZNF773, MSANTD4, HSPB2-C11orf52, DDX6, C11orf52, ZNF8, SCN4B, ZNF600, OR8G5, IL10RA, CFAP68, FDXACB1, SC5D, LOC643733, TP53AIP1, NKAPD1, OR8B8, JAML, NFRKB,
NPAT, DLAT, DIXDC1, PIH1D2, RAD9A, OR8B2, HSPB2, CRYAB, OR10G4, OR10G9, OR8G2P, OR8B3, OR10G8, PPP1CA, CUL5, ACAT1, ZBTB44, C11orf86, CDON, TMPRSS4, CSRP1, MIR100HG, CARD17P, CASP4, KCNJ1,
BLID, MIR125B1, ATM, OR8B4, FAT3, LOC100130987, OR10G7, DUXA, MPZL3, ANKRD13D, SSH3, GRK2, ALG9, CLCF1, TMEM45B, PRDM10, PTS, CARD18, CASP5, IZUMO1R, CARD16, OR8D2, CASP1, MPZL2, ZNF543,
OR8A1, KIR2DL4, POGLUT3, LOC100506870, PLET1, LOC100507165, KMT2A, MIRLET7A2, MIR100, TBC1D10C, MIR3163, MIR1231, ANKRD49, OR8B12, PPP2R1B, PANX1, MRE11, GPR83, UBE4A, APLP2, GET4, IPO9, SMIM35, CD3G, NAV1,
OR8D1, TMEM25, TTC36, MIR548L, ZNF805, CD3D, RPS10P7, ZNF468, CARNS1, EXPH5
